Organism: Xenopus laevis
Source: Alliance of Genome Resources disease annotations
Evidence codes: IEA electronic annotation

Associated genes (33):
- calr.L (calreticulin homeolog L): implicated via orthology, IEA based on CALR (Hsa)
- axin2l.L (axin 2 like L homeolog): marker via orthology, IEA based on AXIN2 (Hsa)
- tnfrsf1a.L (TNF receptor superfamily member 1A L homeolog): marker via orthology, IEA based on TNFRSF1A (Hsa)
- vegfa.S (vascular endothelial growth factor A S homeolog): implicated via orthology, IEA based on VEGFA (Hsa)
- tyms.L (thymidylate synthetase L homeolog): implicated via orthology, IEA based on TYMS (Hsa)
- foxa1.L (forkhead box A1 L homeolog): marker via orthology, IEA based on FOXA1 (Hsa)
- tgfb1.L (transforming growth factor beta 1 L homeolog): marker via orthology, IEA based on TGFB1 (Hsa)
- kmt2d.S (lysine methyltransferase 2D S homeolog): marker via orthology, IEA based on KMT2D (Hsa)
- vegfa.L (vascular endothelial growth factor A L homeolog): implicated via orthology, IEA based on VEGFA (Hsa)
- axin2l.S (axin 2 like S homeolog): marker via orthology, IEA based on AXIN2 (Hsa)
- slco1b3.S (solute carrier organic anion transporter family member 1B3 S homeolog): marker via orthology, IEA based on SLCO1B3 (Hsa)
- slco1b3.L (solute carrier organic anion transporter family member 1B3 L homeolog): marker via orthology, IEA based on SLCO1B3 (Hsa)
- hpgd.L (15-hydroxyprostaglandin dehydrogenase L homeolog): implicated via orthology, IEA based on HPGD (Hsa)
- uba52.L (ubiquitin A-52 residue ribosomal protein fusion product 1 L homeolog): marker via orthology, IEA based on UBA52 (Hsa)
- hpgd.S (15-hydroxyprostaglandin dehydrogenase S homeolog): implicated via orthology, IEA based on HPGD (Hsa)
- src.L (SRC proto-oncogene, non-receptor tyrosine kinase L homeolog): marker via orthology, IEA based on SRC (Hsa)
- efnb2.L (ephrin B2 L homeolog): implicated via orthology, IEA based on EFNB2 (Hsa)
- igf2r.L (insulin like growth factor 2 receptor L homeolog): marker via orthology, IEA based on IGF2R (Hsa)
- src.S (SRC proto-oncogene, non-receptor tyrosine kinase S homeolog): marker via orthology, IEA based on SRC (Hsa)
- foxa1.S (forkhead box A1 S homeolog): marker via orthology, IEA based on FOXA1 (Hsa)
- efnb2.S (ephrin B2 S homeolog): implicated via orthology, IEA based on EFNB2 (Hsa)
- tnfrsf1a.S (TNF receptor superfamily member 1A S homeolog): marker via orthology, IEA based on TNFRSF1A (Hsa)
- tgfb1.S (transforming growth factor beta 1 S homeolog): marker via orthology, IEA based on TGFB1 (Hsa)
- tgfb2.L (transforming growth factor beta 2 L homeolog): marker via orthology, IEA based on TGFB2 (Hsa)
- uba52.S (ubiquitin A-52 residue ribosomal protein fusion product 1 S homeolog): marker via orthology, IEA based on UBA52 (Hsa)
- braf.S (B-Raf proto-oncogene, serine/threonine kinase S homeolog): implicated via orthology, IEA based on BRAF (Hsa)
- tgfb2.S (transforming growth factor beta 2 S homeolog): marker via orthology, IEA based on TGFB2 (Hsa)
- braf.L (B-Raf proto-oncogene, serine/threonine kinase L homeolog): implicated via orthology, IEA based on BRAF (Hsa)
- tlr3.L (toll like receptor 3 L homeolog): marker via orthology, IEA based on TLR3 (Hsa)
- crkl.S (v-crk avian sarcoma virus CT10 oncogene homolog-like S homeolog): marker via orthology, IEA based on CRKL (Hsa)
- crkl.L (v-crk avian sarcoma virus CT10 oncogene homolog-like L homeolog): marker via orthology, IEA based on CRKL (Hsa)
- calr.S (calreticulin homeolog S): implicated via orthology, IEA based on CALR (Hsa)
- kmt2d.L (lysine methyltransferase 2D L homeolog): marker via orthology, IEA based on KMT2D (Hsa)

Further genes annotated to more specific terms (79):
cyp24a1.L, fosl2.S, chd4.L, smc2.S, myd88.S, fosl1.L, mmp9.2.L, tet2.L, map2k7.L, anxa7.S, chd4.S, srsf5.S, eef2.S, srsf5.L, eef2.2.S, fosl2.L, mmp9.2.S, fech.L, gstp1.L, stat5b.L, rnaset2.L, stat5b.S, srsf4.L, stat6.S, abhd5.L,
bax.S, fosl1.S, lox.S, srsf4.S, nos2.L, gstk1.L, ubr5.S, fech.S, gsto1.S, stat6.L, rac1.L, pik3ca.S, myd88.L, abhd5.S, map2k7.S, gstt1.L, srsf6.L, nos2.S, gata1.S, pfas.S, kdm6a.S, pcsk5.L, pcsk5.S, pik3r3.S, stat1.L,
mapk1.S, stat3.L, runx1.S, bcl2.L, runx1.L, ca12.L, jak2.L, cyp24a1.S, gata1.L, stat1.S, bcl2.S, ubr5.L, tet2.S, lox.L, mmp9.S, kdm6a.L, srsf6.S, mapk1.L, pik3r3.L, jak2.S, anxa7.L, bax.L, gstk1.S, smc2.L, daxx.L,
mmp2.S, pik3ca.L, eef2.L, gsto1.L

Disease: colon carcinoma
A colon cancer that has material basis in abnormally proliferating cells derives from epithelial cells.
Identifier: DOID:1520
Synonyms: carcinoma of colon; colonic carcinoma
Parent terms: is a colon cancer; is a carcinoma
Child terms with annotated genes: colon adenocarcinoma (85)
